Organism: Homo sapiens
Source: Enrichr library Rare Diseases GeneRIF ARCHS4 Predictions
Set type: genes associated with a disease
Resource: https://www.ncbi.nlm.nih.gov/gene/about-generif

Genes (200):
ACOD1, ACP5, ACSL1, ADA2, ADGRE2, ADORA2A, ADPRH, AMPD3, AOAH, AP5B1, APOBR, AQP9, ARAP1, ARHGAP31, BCL2A1, BCL3, C1QA, C1QC, C3AR1, C5AR1, CASP5, CCL3L3, CCR1, CCR5, CCRL2,
CD14, CD163, CD274, CD4, CD40, CD68, CEBPB, CLCF1, CLEC4E, CMPK2, COXFA4L3, CREG1, CSF1R, CTSB, CTSS, CTSZ, CXCL16, CXCL3, CXCL8, CYBB, CYTH4, DHX58, DRAM1, EHD1, ELF4,
ELL, EMILIN2, EPSTI1, FCAMR, FCER1G, FCGRT, FFAR3, FLVCR2, FOLR2, FTL, GBP1, GBP2, GPR132, GPR84, GRAMD1A, GRN, HCAR2, HCK, HELZ2, HLA-DRB1, ICAM1, IER3, IFI30, IFI35, IFIH1,
IFIT3, IFNGR2, IL10, IL10RA, IL15RA, IL1B, IL1RN, IL27, IRAK2, IRF1, IRF5, IRF7, ISG20, ITGAX, KMO, LACTB, LAP3, LAPTM5, LCP2, LGALS9, LGMN, LILRA3, LILRA6, LILRB1, LILRB2,
LILRB3, LILRB4, LILRB5, LITAF, LY96, LYN, MAN2B1, MAP3K8, MAPKAPK2, METRNL, MGAT1, MMP19, MOB3C, MPEG1, MSC, MX2, MYO9B, NAMPT, NCF2, NEURL3, NFKB1, NFKB2, NFKBIE, NINJ1, NIPAL4,
NOD2, NPC2, NPL, OASL, OGFR, OSCAR, PARP12, PFKFB3, PIK3AP1, PIK3R5, PILRA, PIM3, PLAUR, PLEK, PLEKHO1, PLEKHO2, PML, PPP1R18, PRKCD, PSAP, PTAFR, PTGS2, PTPN1, RAB7B, RELB,
RHOG, RNASE1, RNF19B, RSAD2, SBNO2, SECTM1, SERPINB2, SIGLEC1, SIGLEC9, SIRPA, SLAMF1, SLAMF7, SLC15A3, SLC2A6, SLC43A2, SOCS1, SOCS3, SOD2, SPHK1, SPI1, SQOR, SRC, STAB1, STX11, TAP1,
TBXAS1, TCIRG1, TFEC, THEMIS2, TICAM1, TLR2, TLR8, TNF, TNFAIP2, TNFAIP8, TNFRSF14, TNFRSF1B, TNFSF9, TNIP1, TNIP3, TOM1, TRAF1, TRIM25, TYMP, TYROBP, UNC93B1, VASP, VAV1, ZC3H12A, ZNFX1

Set: Sutton disease 2
